# post-spliceosomal complex

Organism: Gallus gallus
Source: Gene Ontology annotations
Aspect: cellular component
Evidence codes: IBA biological aspect of ancestor; IEA electronic annotation

A spliceosomal complex that is formed following the second splicing event and contains the spliced product, the excised intron, and three snRNPs, including U5.

Genes annotated directly (1):
- ISY1 (ISY1 splicing factor homolog): part of, IBA

Genes annotated directly: part of, IEA (27):
CRNKL1, SNW1, CASC3, SNRPN, SNRNP200, SYF2, CWC15, SNRPF, CDC40, BCAS2, PLRG1, DHX8, SNRNP40, RBM22, PPIL1, SNRPGP15, CWC22, BUD31, PRKRIP1, SLU7, AQR, EFTUD2, PPIE, SNRPA1, SNRPD2,
PRPF19, SNRPB2

Identifier: GO:0071020
Parent terms: is a spliceosomal complex
